Organism: Homo sapiens
Source: MSigDB 2026.2.Hs, GO biological process

Members (29):
PAFAH1B1, STRC, USH1C, REST, USH2A, TMEM132E, DLX3, SOD1, WHRN, MYO6, CLRN2, MYO3B, ESRP1, PDZD7, ANKRD24, ERCC2, SPINK5, JAG2, PLS1, HES1, SLC44A4, SLC4A7, KCNQ1, TPRN, ERCC3,
CTNNB1, PITX2, RHBDF2, GRXCR1

Set: GOBP_HAIR_CELL_DIFFERENTIATION
hair cell differentiation
Exact source: GO:0035315
